Compounds and their targets, Probes & Drugs
Organism: Homo sapiens

PD191000: SCN9A (biochemical pActivity 8.32)
PD191258: SCN9A (biochemical pActivity 8.32)
PD192262: SCN9A (biochemical pActivity 8.32; cellular pActivity 8.32)
PD191253: SCN9A (biochemical pActivity 8.33)
PD192011: SCN9A (biochemical pActivity 8.33; cellular pActivity 8.33)
PD189902: SCN9A (biochemical pActivity 8.34)
PD191252: SCN9A (biochemical pActivity 8.34)
PD190616: SCN9A (biochemical pActivity 8.35)
PD190614: SCN9A (biochemical pActivity 8.36)
PD190615: SCN9A (biochemical pActivity 8.36)
PD191469: SCN9A (biochemical pActivity 8.36)
PD192005: SCN9A (biochemical pActivity 8.37; cellular pActivity 8.37)
PD191122: SCN9A (biochemical pActivity 8.38)
PD191123: SCN9A (biochemical pActivity 8.38)
PD190174: SCN9A (biochemical pActivity 8.39)
PD190852: SCN9A (biochemical pActivity 8.39)
PD191915: SCN9A (biochemical pActivity 8.3; cellular pActivity 8.3)
PD189917: SCN9A (biochemical pActivity 8.4)
PD190722: SCN9A (biochemical pActivity 8.4)
PD190613: SCN9A (biochemical pActivity 8.41)
PD189912: SCN9A (biochemical pActivity 8.42)
PD189926: SCN9A (biochemical pActivity 8.42)
PD190202: SCN9A (biochemical pActivity 8.42)
PD190199: SCN9A (biochemical pActivity 8.43)
PD190721: SCN9A (biochemical pActivity 8.44)
PD190850: SCN9A (biochemical pActivity 8.44)
PD190484: SCN9A (biochemical pActivity 8.44; cellular pActivity 8.44)
GX-936: SCN9A (biochemical pActivity 8.46)
PD190631: SCN9A (biochemical pActivity 8.46)
PD190308: SCN9A (biochemical pActivity 8.48; cellular pActivity 8.48)
PD190733: SCN9A (biochemical pActivity 8.49)
PD191995: SCN9A (biochemical pActivity 8.49; cellular pActivity 8.49)
PD190464: SCN9A (biochemical pActivity 8.4; cellular pActivity 8.4)
PD191799: SCN9A (biochemical pActivity 8.4; cellular pActivity 8.4)
PD191802: SCN9A (biochemical pActivity 8.4; cellular pActivity 8.4)
PD191805: SCN9A (biochemical pActivity 8.4; cellular pActivity 8.4)
PD191917: SCN9A (biochemical pActivity 8.4; cellular pActivity 8.4)
PD192006: SCN9A (biochemical pActivity 8.4; cellular pActivity 8.4)
PD189900: SCN9A (biochemical pActivity 8.51)
PD191368: SCN9A (biochemical pActivity 8.51)
